Compound: AMOSULALOL
Species: Homo sapiens
Database: Probes & Drugs

Targets (16):
- ADRA1A (adrenoceptor alpha 1A): biochemical pActivity 6.52; cellular pActivity 6.56
- ADRA2A (adrenoceptor alpha 2A): cellular pActivity 5.04
- ADRA2B (adrenoceptor alpha 2B): biochemical pActivity 5.16
- ADRA2C (adrenoceptor alpha 2C): biochemical pActivity 5.64
- ADRB1 (adrenoceptor beta 1): biochemical pActivity 7.22
- ADRB2 (adrenoceptor beta 2): biochemical pActivity 7.0
- DRD2 (dopamine receptor D2): biochemical pActivity 6.36
- DRD3 (dopamine receptor D3): biochemical pActivity 6.92
- HRH1 (histamine receptor H1): biochemical pActivity 4.8
- HTR1A (5-hydroxytryptamine receptor 1A): biochemical pActivity 7.28; cellular pActivity 6.8
- HTR1B (5-hydroxytryptamine receptor 1B): biochemical pActivity 5.89
- HTR2A (5-hydroxytryptamine receptor 2A): cellular pActivity 5.11
- HTR2B (5-hydroxytryptamine receptor 2B): cellular pActivity 5.8
- KCNH2 (potassium voltage-gated channel subfamily H member 2): biochemical pActivity 4.82
- PDE4D (phosphodiesterase 4D): biochemical pActivity 5.17
- SLC6A4 (solute carrier family 6 member 4): biochemical pActivity 4.54
